# RNA (guanine-N7)-methylation

Organism: Xenopus tropicalis
Source: Gene Ontology annotations
Aspect: biological process
Evidence codes: IBA biological aspect of ancestor; IEA electronic annotation

The addition of a methyl group to the N7 atom in the base portion of a guanine nucleotide residue in an RNA molecule.

Genes annotated directly (3):
- wdr4 (WD repeat domain 4): acts upstream of or within, IEA
- mettl1-B: involved in, IBA
- mettl1 (methyltransferase 1, tRNA methylguanosine): involved in, IBA

Further genes annotated to more specific terms (2):
bud23, ramac

Identifier: GO:0036265
Parent terms: is a RNA methylation
Child terms with annotated genes: rRNA (guanine-N7)-methylation (1); tRNA (guanine-N7)-methylation (2); RNA 5'-cap (guanine-N7)-methylation (1)
